Gene list: Abnormal Optic Chiasm Morphology MP:0009770
Species: Mus musculus
Database: Enrichr library MGI Mammalian Phenotype Level 4 2024
Set type: genes associated with a phenotype
Resource: http://www.informatics.jax.org/

Genes (9):
Adamts3, Brd2, Ehbp1l1, Gli3, H13, Mybphl, Nsun2, Scrib, Ssr2
